Organism: Homo sapiens
Source: miEAA, miRWalk GO mature

microRNAs (243):
hsa-miR-186-5p, hsa-miR-92a-3p, hsa-miR-1276, hsa-let-7d-5p, hsa-miR-504-5p, hsa-miR-1260b, hsa-miR-25-3p, hsa-miR-3200-3p, hsa-let-7i-5p, hsa-miR-130b-3p, hsa-miR-26b-5p, hsa-miR-181b-5p, hsa-miR-34a-5p, hsa-miR-1-3p, hsa-miR-449a, hsa-let-7a-5p, hsa-miR-19b-1-5p, hsa-miR-93-3p, hsa-miR-193a-3p, hsa-miR-20a-5p, hsa-let-7b-5p, hsa-miR-107, hsa-miR-346, hsa-miR-224-5p, hsa-miR-18a-5p,
hsa-let-7c-5p, hsa-miR-1292-5p, hsa-miR-16-5p, hsa-miR-424-5p, hsa-miR-577, hsa-miR-324-5p, hsa-miR-301a-3p, hsa-miR-29c-3p, hsa-miR-125b-5p, hsa-miR-155-5p, hsa-miR-1296-5p, hsa-miR-21-5p, hsa-miR-633, hsa-miR-196a-5p, hsa-miR-93-5p, hsa-miR-372-3p, hsa-miR-134-5p, hsa-miR-1307-3p, hsa-miR-505-3p, hsa-miR-331-3p, hsa-miR-31-5p, hsa-miR-206, hsa-miR-425-5p, hsa-miR-124-3p, hsa-miR-17-3p,
hsa-miR-590-3p, hsa-miR-877-3p, hsa-miR-1228-3p, hsa-miR-375-3p, hsa-miR-383-5p, hsa-miR-299-5p, hsa-miR-559, hsa-miR-10a-5p, hsa-miR-454-5p, hsa-miR-744-5p, hsa-miR-130b-5p, hsa-miR-126-5p, hsa-miR-122-5p, hsa-miR-33a-5p, hsa-miR-132-3p, hsa-miR-29a-3p, hsa-miR-18a-3p, hsa-miR-32-5p, hsa-miR-296-3p, hsa-miR-30a-5p, hsa-miR-941, hsa-miR-133b, hsa-miR-31-3p, hsa-miR-935, hsa-miR-302a-3p,
hsa-miR-760, hsa-miR-129-5p, hsa-miR-135b-5p, hsa-miR-125b-2-3p, hsa-miR-4326, hsa-miR-181c-5p, hsa-miR-185-5p, hsa-miR-96-5p, hsa-miR-182-5p, hsa-miR-1229-3p, hsa-miR-146a-5p, hsa-miR-1258, hsa-miR-222-3p, hsa-miR-940, hsa-miR-106a-5p, hsa-miR-19a-3p, hsa-miR-149-5p, hsa-miR-524-5p, hsa-miR-378a-3p, hsa-miR-211-5p, hsa-miR-330-3p, hsa-miR-365a-5p, hsa-miR-17-5p, hsa-miR-22-3p, hsa-miR-99b-3p,
hsa-miR-30e-3p, hsa-miR-1227-3p, hsa-miR-1226-3p, hsa-miR-194-5p, hsa-miR-433-3p, hsa-miR-26a-5p, hsa-miR-339-5p, hsa-miR-101-3p, hsa-miR-34c-5p, hsa-miR-181a-5p, hsa-miR-148b-3p, hsa-miR-128-3p, hsa-miR-500a-3p, hsa-miR-30c-5p, hsa-miR-199b-5p, hsa-miR-191-5p, hsa-miR-130a-3p, hsa-miR-520h, hsa-miR-1301-3p, hsa-miR-326, hsa-miR-320a-3p, hsa-mir-1258, hsa-miR-574-3p, hsa-miR-328-3p, hsa-miR-20b-5p,
hsa-miR-7-5p, hsa-miR-605-5p, hsa-miR-144-3p, hsa-miR-616-3p, hsa-miR-34b-3p, hsa-miR-330-5p, hsa-let-7g-5p, hsa-miR-423-3p, hsa-miR-769-3p, hsa-miR-30e-5p, hsa-miR-133a-3p, hsa-miR-34b-5p, hsa-miR-9-5p, hsa-miR-374b-5p, hsa-miR-519c-3p, hsa-miR-488-3p, hsa-miR-192-5p, hsa-miR-520g-3p, hsa-miR-615-3p, hsa-miR-484, hsa-miR-590-5p, hsa-miR-877-5p, hsa-miR-516a-5p, hsa-miR-143-3p, hsa-miR-320b,
hsa-miR-196b-5p, hsa-miR-99a-5p, hsa-miR-340-5p, hsa-miR-769-5p, hsa-miR-100-5p, hsa-miR-15a-5p, hsa-miR-205-5p, hsa-miR-181d-5p, hsa-miR-140-3p, hsa-miR-98-5p, hsa-miR-146b-3p, hsa-miR-145-5p, hsa-miR-204-5p, hsa-miR-137-3p, hsa-miR-365a-3p, hsa-miR-199a-5p, hsa-miR-3928-3p, hsa-miR-19b-3p, hsa-miR-486-5p, hsa-miR-218-5p, hsa-miR-215-5p, hsa-miR-106b-5p, hsa-miR-378a-5p, hsa-miR-532-3p, hsa-miR-663a,
hsa-miR-455-3p, hsa-miR-30b-5p, hsa-miR-708-5p, hsa-miR-200a-3p, hsa-miR-3691-5p, hsa-miR-3620-3p, hsa-miR-23a-3p, hsa-miR-23b-3p, hsa-miR-449c-3p, hsa-miR-142-3p, hsa-miR-636, hsa-miR-520c-3p, hsa-miR-200b-3p, hsa-miR-373-3p, hsa-miR-106b-3p, hsa-miR-379-5p, hsa-miR-30a-3p, hsa-miR-141-3p, hsa-miR-15a-3p, hsa-miR-421, hsa-miR-195-5p, hsa-miR-210-3p, hsa-miR-148a-3p, hsa-miR-409-3p, hsa-miR-150-5p,
hsa-miR-324-3p, hsa-miR-302d-3p, hsa-miR-423-5p, hsa-miR-500a-5p, hsa-miR-153-3p, hsa-miR-10b-5p, hsa-miR-342-5p, hsa-miR-661, hsa-miR-126-3p, hsa-miR-214-3p, hsa-miR-1236-3p, hsa-miR-615-5p, hsa-let-7f-5p, hsa-miR-342-3p, hsa-miR-377-3p, hsa-miR-27b-3p, hsa-miR-15b-5p, hsa-miR-338-3p, hsa-miR-30c-1-3p, hsa-miR-1249-3p, hsa-miR-138-5p, hsa-miR-193b-3p, hsa-miR-147a, hsa-miR-183-5p, hsa-miR-27a-3p,
hsa-miR-519a-3p, hsa-miR-140-5p, hsa-miR-451a, hsa-let-7e-5p, hsa-miR-361-5p, hsa-miR-519d-3p, hsa-miR-503-5p, hsa-miR-92b-3p, hsa-miR-197-3p, hsa-miR-652-3p, hsa-miR-454-3p, hsa-miR-24-3p, hsa-miR-221-3p, hsa-miR-335-5p, hsa-miR-125a-5p, hsa-miR-103a-3p, hsa-miR-200c-3p, hsa-miR-29b-3p

microRNA set: GO0005576 extracellular region
